Disease: acute myeloid leukemia (part 3 of 3)
Species: Homo sapiens
Database: Rat Genome Database disease ontology annotations
Description: A myeloid leukemia that is characterized by the rapid growth of abnormal white blood cells that accumulate in the bone marrow and interfere with the production of normal blood cells.
Identifier: DOID:9119
Synonyms: acute myeloblastic leukaemia; acute myeloblastic leukemia; acute myeloblastic leukemias; Acute Myelocytic Leukemia; Acute Myelocytic Leukemias; acute myelogenous leukaemia
Parent terms: is a myeloid leukemia
Child terms with annotated genes: acute promyelocytic leukemia (63); childhood acute myeloid leukemia (1); acute erythroid leukemia (13); acute myelomonocytic leukemia (7); acute megakaryocytic leukemia (25); acute monocytic leukemia (3); Familial Platelet Disorder with Associated Myeloid Malignancy (4); Therapy-related Acute Myeloid Leukemia (4); Familial Erythroleukemia (1); Monosomy 7 Myelodysplasia and Leukemia Syndrome (2)
Evidence codes: EXP inferred from experiment; IAGP association of genotype and phenotype; IDA direct assay; IEP expression pattern; IMP mutant phenotype; ISO sequence orthology; ISS sequence or structural similarity; TAS traceable author statement

Genes annotated directly: IAGP from ClinVar, continued:
HSD11B2, HSD17B12, HSD17B13, HSD17B7, HSDL1, HSP90AB1, HSPA14, HSPA4L, HSPA8, HSPA9, HSPH1, HTR1F, HTT, HUS1, HUWE1, HYAL3, HYCC1, HYKK, HYOU1, IARS1, IARS2, IBA57, ICA1, ICA1L, ICAM2,
IDI1, IDO2, IFI35, IFI44L, IFNAR1, IFNGR1, IFT20, IFT25, IFT38, IFT43, IFT52, IFT54, IFT88, IGBP1, IGF2BP3, IGF2R, IGFN1, IGHMBP2, IGSF9B, IKZF2, IL12RB2, IL15, IL15RA, IL17RA, IL17RE,
IL18, IL1B, IL1R2, IL1RAPL1, IL24, IL27RA, IL2RB, IL3RA, IL40, IL5RA, IL6ST, IL7R, ILDR1, ILDR2, ILF2, ILF3, ILKAP, IMPA2, IMPDH1, IMPG2, INAVA, INCENP, INF2, ING4, INKA2,
INO80, INO80D, INO80E, INPP5B, INPP5E, INPP5K, INPPL1, INSR, INTS1, INTS12, INTS14, INTS15, INTS2, INTS3, INTS6L, INTS8, INTS9, INTU, IP6K2, IPMK, IPO11, IPO4, IPO5, IPO8, IPPK,
IQCB1, IQCN, IQGAP1, IQGAP2, IQGAP3, IQSEC2, IQSEC3, IRAG2, IRAK3, IRAK4, IREB2, IRF2, IRF3, IRGM, IRGQ, ISOC1, ISOC2, ITFG1, ITGA8, ITGAL, ITGAM, ITGAX, ITGB1, ITGB1BP1, ITGB6,
ITGB7, ITIH2, ITIH4, ITK, ITLN1, ITM2A, ITM2C, ITPK1, ITPR3, ITPRID1, ITPRIP, ITPRIPL1, ITSN1, ITSN2, IWS1, IZUMO4, JAK1, JAKMIP1, JAKMIP3, JAM2, JAZF1, JDP2, JMY, JPH3, JPH4,
KANSL1, KARS1, KAT2B, KAT6B, KAT8, KATNAL1, KATNB1, KBTBD12, KCMF1, KCNC3, KCNE3, KCNH5, KCNH7, KCNH8, KCNJ2, KCNK13, KCNMB3, KCNMB4, KCNQ1, KCNQ4, KCTD10, KCTD15, KCTD2, KCTD3, KDM2A,
KDM2B, KDM3A, KDM3B, KDM4A, KDM5A, KEL, KHDC4, KHDRBS1, KIAA0319L, KIAA0513, KIAA0586, KIAA0753, KIAA0825, KIAA0930, KIAA1549, KIAA1549L, KIAA1614, KIAA2012, KIDINS220, KIF11, KIF13A, KIF13B, KIF14, KIF15, KIF16B,
KIF17, KIF18B, KIF1B, KIF1C, KIF20A, KIF21A, KIF21B, KIF22, KIF23, KIF24, KIF26A, KIF26B, KIF2A, KIF2C, KIF3A, KIF3C, KIF4A, KIF5B, KIF5C, KIF6, KIFAP3, KIN, KIR2DS4, KIR3DL2, KIRREL2,
KITLG, KLC1, KLC2, KLF10, KLF12, KLF3-AS1, KLF7, KLHL10, KLHL13, KLHL18, KLHL2, KLHL24, KLHL3, KLHL7-DT, KLRC1, KLRF1, KLRG2, KMT2D, KMT5A, KNDC1, KNL1, KNSTRN, KNTC1, KPNA1, KPNA3,
KPNA4, KPNA6, KPNB1, KREMEN1, KRIT1, KRR1, KRT1, KRT10, KRT72, KRT77, KSR1, KSR2, KTN1, KYAT3, L2HGDH, L3MBTL1, LAMA3, LAMC1, LAMC3, LAMP2, LAMP3, LAMTOR3, LAMTOR5, LAMTOR5-AS1, LANCL2,
LAPTM4A, LARP1B, LARP4, LARS1, LAT, LAT2, LATS1, LCA5, LCN1, LCN10, LCN6, LCP1, LCP2, LDAF1, LDHAL6A, LDHD, LDLRAD2, LEF1, LEKR1, LGALS12, LGALS3BP, LGALS8, LHFPL1, LIG3, LILRA1,
LILRB1, LILRB2, LIME1, LIMK2, LIN28A, LIN7C, LIN9, LINC00205, LINC00269, LINC00276, LINC00299, LINC00309, LINC00320, LINC00342, LINC00381, LINC00398, LINC00410, LINC00417, LINC00426, LINC00471, LINC00488, LINC00550, LINC00598, LINC00607, LINC00620,
LINC00663, LINC00667, LINC00879, LINC00905, LINC00907, LINC00908, LINC00910, LINC00941, LINC00944, LINC00951, LINC00971, LINC00987, LINC01512, LINC01548, LINC01848, LINC01951, LINC02102, LINC02209, LINC02389, LINC02724, LINC02878, LINC02910, LINC02982, LIPI, LIPN,
LITAF, LLGL2, LLPH, LMF1, LMF2, LMLN, LMNB1, LMO7, LMTK1, LMTK2, LNPEP, LOC100129316, LOC100130987, LOC100505912, LOC285819, LOXHD1, LOXL2, LOXL4, LPA, LPAR4, LPCAT2, LRCH1, LRCH3, LRCH4, LRGUK,
LRIF1, LRIG2, LRP1, LRP1B, LRP2, LRP3, LRP6, LRPAP1, LRPPRC, LRRC1, LRRC14B, LRRC2, LRRC23, LRRC28, LRRC34, LRRC37B, LRRC39, LRRC42, LRRC46, LRRC69, LRRC8A, LRRFIP1, LRRFIP2, LRRK1, LRRK2,
LRSAM1, LSM12, LSM14B, LSM8, LSP1, LTA4H, LTAP1, LTBP1, LTBP3, LTF, LTN1, LTV1, LUC7L, LUZP2, LYPD4, LYPD6B, LYPLAL1, LYRM1, LYRM7, LYST, LYZL6, LZTS1, MACC1, MACF1, MACO1,
MACROD2, MAD1L1, MAGEB3, MAGEC3, MAGI1, MAJIN, MAK, MALT1, MAMDC4, MAML1, MAN1A1, MAN2A1, MAN2A2, MAN2B1, MAN2B2, MANBA, MANEA, MAP2K1, MAP2K5, MAP3K1, MAP3K13, MAP3K14, MAP3K15, MAP3K19, MAP3K2,
MAP3K21, MAP3K3, MAP3K4, MAP3K5, MAP3K6, MAP3K8, MAP4K1, MAP4K3, MAP4K5, MAP7, MAP9, MAPDA, MAPK13, MAPK14, MAPK6, MAPK7, MAPK8, MAPK8IP2, MAPK8IP3, MAPK9, MAPKAP1, MAPKAPK5, MAPKBP1, MAPRE2, MARCHF5,
MARCHF6, MARCHF8, MARCHF9, MARCKS, MARF1, MARK2, MARK3, MARS1, MARVELD2, MASP1, MAST2, MAST4, MAT2B, MATR3, MAZ, MBD2, MBD4, MBIP, MBNL1, MBOAT2, MBOAT7, MBTD1, MBTPS2, MC2R, MCC,
MCCC2, MCF2, MCM10, MCM3, MCM3AP, MCM5, MCM7, MCM9, MCPH1, MCRIP2, MCTP1, MCTP2, MCTS1, MCUR1, MDC1, MDGA2, MDH2, MDN1, ME2, MED11, MED12, MED13, MED13L, MED14, MED15,
MED23, MED24, MEF2A, MEF2C, MEF2D, MEG3, MEGF6, MEI1, MEIS1, MELTF, METAP1, METAP1D, METAP2, METTL14, METTL16, METTL17, METTL23, METTL25, METTL4, MFAP4, MFF, MFGE8, MFHAS1, MFNG, MFSD1,
MFSD11, MFSD12, MGAT1, MGAT4A, MGRN1, MGST1, MIAT, MIB1, MIB2, MICAL2, MICAL3, MICALL2, MICB, MICU2, MIDEAS, MIER1, MIGA2, MINDY1, MINDY3, MINK1, MIOS, MIR100HG, MIR550A3HG, MIS18A, MIS18BP1,
MKLN1, MKNK1, MKNK2, MKX, MLEC, MLIP-IT1, MLLT3, MLN, MLX, MMD, MME, MMGT1, MMP16, MMP2, MMP21, MMS19, MND1, MOB1B, MOB3B, MON2, MORC1, MORC3, MORN3, MOSMO, MOV10,
MPDZ, MPHOSPH6, MPHOSPH9, MPO, MPP4, MPP7, MPPE1, MPRIP, MPV17L2, MPZL3, MR1, MRC2, MRE11, MRGBP, MRO, MROH5, MRPL10, MRPL13, MRPL20, MRPL28, MRPL33, MRPL39, MRPL46, MRPL58, MRPL9,
MRPS10, MRPS11, MRPS30, MRPS35, MRPS5, MRPS9, MRS2, MRTFB, MS4A6E, MSH4, MSI2, MSL2, MSN, MST1, MTA1, MTA3, MTAP, MTBP, MTCH1, MTCH2, MTCL2, MTDH, MTERF1, MTF1, MTF2,
MTFMT, MTFR2, MTHFD1, MTHFD1L, MTHFD2, MTHFSD, MTMR12, MTMR14, MTMR2, MTMR3, MTMR6, MTMR8, MTNAP1, MTO1, MTOR, MTPAP, MTRES1, MTREX, MTSS1, MUC1, MUC20, MUC4, MUC5B, MUC6, MUC7,
MVB12B, MVP, MXI1, MYBBP1A, MYBL1, MYD88, MYH10, MYH13, MYH15, MYH9, MYLK, MYLK4, MYNN, MYO15B, MYO16, MYO18A, MYO18B, MYO1A, MYO1C, MYO1D, MYO1E, MYO1F, MYO3A, MYO5B, MYO5C,
MYO6, MYO7B, MYO9A, MYOCD, MYOF, MYOM2, MYPN, MYRIP, MYT1, N4BP2, NAA10, NAA11, NAA16, NAA25, NAA35, NAALAD2, NACC2, NADSYN1, NAGPA, NALCN, NANOG, NANOGNB, NAP1L1, NAP1L4, NAPEPLD,
NAPG, NARF, NAT1, NAT10, NAXD, NBAS, NBEAL1, NBEAL2, NBN, NBPF1, NBPF3, NCAN, NCAPD2, NCAPD3, NCAPG2, NCAPH2, NCBP1, NCKAP5, NCKAP5L, NCKIPSD, NCLN, NCOA1, NCOA3, NCOA4, NCOA5,
NCOA7, NCOR1, NCS1, NDFIP1, NDST1, NDUFA1, NDUFAB1, NDUFAF5, NDUFAF7, NDUFB3, NDUFB4, NDUFS1, NDUFS5, NECAB1, NEDD4, NEDD4L, NEDD9, NEIL3, NEK10, NEK11, NEK3, NEK8, NEK9, NELFCD, NELL2,
NEMF, NET1, NEURL4, NEXN, NF2, NFAT5, NFATC1, NFATC2, NFE2L1, NFIA, NFIC, NFKBIZ, NFRKB, NFS1, NFX1, NFYC, NGDN, NHLRC2, NHLRC3, NHSL1, NIF3L1, NIP7, NIPA2, NIPSNAP1, NIPSNAP2,
NKAIN2, NKAPD1, NLN, NLRC3, NLRC5, NLRP14, NLRP5, NLRP9, NLRX1, NMD3, NME7, NME8, NME9, NMT1, NNT, NOA1, NOAZFP, NOC2L, NOC3L, NOCT, NOD1, NOL10, NOL11, NOL6, NOL8,
NOL9, NOM1, NOMO3, NOSIP, NOTCH2, NPAT, NPEPPS, NPHP4, NPL, NPM2, NPNT, NR1H2, NR1I2, NR2C1, NR6A1, NRDC, NRDE2, NRG1, NRIP3, NRN1L, NRP2, NRSN2, NRXN1, NSD2, NSD3,
NSFL1C, NSL1, NSMAF, NSMCE2, NSUN6, NSUN7, NT5DC1, NT5DC3, NT5E, NT5M, NTAQ1, NTNG2, NTRK1, NUBPL, NUCB2, NUCKS1, NUCLEOLIN, NUDT16L1, NUDT19, NUDT7, NUF2, NUGGC, NUMB, NUP107, NUP133,
NUP153, NUP155, NUP188, NUP210, NUP210L, NUP35, NUP42, NUP54, NUP62CL, NUP88, NUSAP1, NUTM1, NVL, NXPE3, OARD1, OBI1-AS1, OBSCN, ODAD2, ODAPH, ODF2, OGA, OGFOD3, OGFRL1, OLA1, OPA1,
OPALIN, OPCML, OPN5, OPRM1, ORC1, ORC2, ORC3, ORC4, OS9, OSBPL1A, OSBPL3, OSBPL5, OSBPL7, OSBPL8, OSBPL9, OSCP1, OSER1, OSGIN2, OSTF1, OSTM1, OTOA, OTOG, OTOGL, OTUD4, OVGP1,
OXNAD1, P2RX4, P2RX7, P2RY2, P2RY6, P2RY8, P3H4, P4HA1, PAAF1, PABIR2, PABPC1, PABPC1L, PABPC4L, PACC1, PADI6, PAFAH1B1, PAFAH2, PAICS, PAIP1, PAK2, PALB2, PALD1, PAN3, PANK2, PANK4,
PANX1, PAPLN, PAPOLA, PAPOLG, PAPPA2, PAPSS1, PAPSS2, PARD3B, PARD6B, PARG, PARK7, PARN, PARP1, PARP11, PARP14, PARP15, PARP2, PARP4, PARP8, PARP9, PARPBP, PARVB, PASK, PATJ, PATL1,
PAXIP1, PBK, PBRM1, PBX2, PBX4, PCBD2, PCDH17, PCGF5, PCM1, PCMT1, PCMTD1, PCNA, PCNT, PCNX1, PCNX2, PCNX3, PCNX4, PCSK4, PCSK5, PCSK7, PCYT2, PDCD10, PDCD11, PDCD4, PDCD5,
PDCD6IP, PDE11A, PDE12, PDE1B, PDE3B, PDE4A, PDE4C, PDE4D, PDE4DIP, PDE6B, PDE7B, PDE8A, PDE8B, PDGFC, PDHX, PDIA2, PDIA3, PDK1, PDLIM2, PDP1, PDPR, PDRG1, PDS5A, PDS5B, PDSS2,
PDXDC1, PDZD2, PDZD7, PDZD8, PDZD9, PELI1, PELI2, PER1, PER2, PEX13, PEX16, PEX19, PFAS, PFKFB4, PFKL, PFKM, PGAM5, PGAP6, PGBD1, PGBD2, PGLYRP1, PGM2L1, PGPEP1, PGS1, PHACTR2,
PHAF1, PHB1, PHC2, PHC3, PHF1, PHF14, PHF2, PHF20L1, PHF21A, PHF7, PHF8, PHIP, PHLDB3, PHLPP1, PHPT1, PHTF1, PHTF2, PI4KB, PIAS1, PICK1, PIDD1, PIEZO2, PIGB, PIGG, PIGU,
PIK3C2A, PIK3C2B, PIK3CB, PIK3R1, PIK3R5, PIK3R6, PIKFYVE, PIP4K2A, PIP4K2C, PIP4P2, PIP5K1A, PIP5K1B, PISD, PITPNM1, PIWIL2, PKD1L1, PKD1L2, PKD1L3, PKD2, PKHD1L1, PKIB, PKN1, PKN2, PKNOX1, PKNOX2,
PLA2G15, PLA2G2F, PLAGL2, PLAUR, PLBD2, PLCB2, PLCB4, PLCD1, PLCG1, PLCL1, PLCL2, PLCXD1, PLD1, PLD3, PLEK, PLEKHA1, PLEKHA2, PLEKHA5, PLEKHA6, PLEKHB1, PLEKHG4, PLEKHG4B, PLEKHG6, PLEKHH2, PLEKHM3,
PLK2, PLK3, PLOD1, PLPBP, PLPP1, PLPPR3, PLS1, PLSCR1, PLSCR2, PLSCR4, PLXNA2, PLXNA3, PLXNA4, PLXNB1, PLXNB2, PLXNC1, PLXND1, PM20D1-AS1, PM20D2, PMEPA1, PML, PMS1, PNISR, PNLDC1, PNPLA2,
PNPLA6, PNPLA8, PNRC1, POC5, POFUT1, POFUT3, POFUT4, POGLUT1, POGLUT2, POLA1, POLA2, POLD1, POLD3, POLDIP2, POLG, POLI, POLK, POLN, POLQ, POLR1A, POLR1C, POLR1D, POLR1E, POLR2B, POLR2F,
POLR3B, POLR3E, POLR3F, POLR3G, POLR3K, POLRMT, POMT2, POP1, POP4, POU2AF1, POU2F1, POU2F3, PPA2, PPARA, PPARD, PPARGC1A, PPARGC1B, PPAT, PPCDC, PPEF2, PPFIA1, PPFIA2, PPFIBP1, PPHLN1, PPIF,
PPIG, PPIH, PPIP5K2, PPL, PPM1A, PPM1G, PPM1K, PPP1CA, PPP1CB, PPP1R10, PPP1R12B, PPP1R15A, PPP1R2, PPP1R21, PPP1R26-AS1, PPP1R3B, PPP1R7, PPP1R9A, PPP2CA, PPP2R1A, PPP2R1B, PPP2R2A, PPP2R3A, PPP2R3B, PPP2R5A,
PPP2R5B, PPP3CA, PPP3CC, PPP4C, PPP4R1, PPP4R2, PPP4R3B, PPP6C, PPP6R1, PPP6R2, PPP6R3, PPT1, PPWD1, PRAM1, PRB1, PRCC, PRDM10, PRDM15, PRDM2, PRDX3, PRDX5, PREB, PREP, PRG4, PRIM2,
PRKAA2, PRKACB, PRKAG2, PRKAR1B, PRKAR2B, PRKCA, PRKCB, PRKCSH, PRKD2, PRKD3, PRKDC, PRMT3, PRMT7, PRNP, PROCA1, PROK2, PROSER1, PRP4K, PRPF18, PRPF19, PRPF3, PRPF39, PRPF8, PRPS1, PRPS2,
PRR11, PRR14L, PRR5, PRRC1, PRRC2A, PRRC2B, PRRC2C, PRRG2, PRRT4, PRSS36, PRSS54, PRSS57, PRTFDC1, PSAP, PSEN1, PSEN2, PSMA1, PSMA4, PSMA7, PSMB4, PSMB8, PSMD14, PSMD4, PSMD5, PSMD6,
PSMD6-AS2, PSME4, PSMG3-AS1, PSTPIP2, PTAFR, PTAR1, PTBP1, PTBP2, PTCD3, PTCH1, PTEN, PTENP1-AS, PTGDR2, PTGIS, PTGR2, PTH2R, PTK2B, PTK7, PTPDC1, PTPN12, PTPN13, PTPN14, PTPN18, PTPN2, PTPN4,
PTPN9, PTPRD, PTPRE, PTPRH, PTPRJ, PTPRM, PTPRS, PTRH2, PTTG1, PUM1, PUM3, PUS7, PUS7L, PUSL1, PVT1, PWP1, PWP2, PWWP3A, PYGB, PYROXD2, QKI, QPCT, QPCTL, QRICH2, QRSL1,
QSOX1, QTGAL, QTMAN, QTRT1, QTRT2, R3HDM1, R3HDM4, RAB11FIP1, RAB11FIP2, RAB12, RAB18, RAB22A, RAB23, RAB27B, RAB28, RAB2A, RAB2B, RAB31, RAB34, RAB3IP, RAB44, RABEP1, RABEPK, RABGAP1, RABGAP1L,
RAC1, RAD17, RAD18, RAD21, RAD51, RAD51AP1, RAD51B, RAD54B, RAD54L, RAD9B, RADIL, RAG1, RALB, RALGAPA2, RALGAPB, RALGDS, RALGPS1, RALGPS2, RANBP1, RANBP17, RANBP9, RANGAP1, RAP1B, RAP1GAP2, RAP1GDS1,
RAP2A, RAPGEF1, RAPGEF2, RAPGEF6, RARA, RARB, RARS1, RASA2, RASA3, RASAL2, RASAL3, RASGEF1A, RASSF2, RASSF3, RAVER2, RBBP4, RBBP6, RBBP8, RBBP9, RBCK1, RBL1, RBM19, RBM22, RBM23, RBM25,
RBM26, RBM26-AS1, RBM28, RBM3, RBM33, RBM34, RBM47, RBM5, RBMS1, RBMS2, RBMS3, RBSN, RC3H1, RC3H2, RCBTB1, RCBTB2, RCC2, RCHY1, RCN3, RCOR1, RCOR3, RECQL, RECQL5, RELB, RELCH,
RELL1, RELN, RELT, REM2, REPS2, REST, REV3L, REXO2, REXO5, RFC1, RFC4, RFNG, RFPL2, RFT1, RFX8, RFXANK, RGL2, RGL4, RGMA, RGP1, RGPD3, RGS12, RGS14, RGS22, RGS3,
RGSL1, RHBDL3, RHEX, RHOBTB1, RHOH, RIC1, RIC3, RICTOR, RIF1, RIGI, RIMBP2, RIMKLA, RIMOC1, RIMS1, RIOK2, RIPK1, RIPK2, RLF, RLIG1, RLIM, RMDN1, RMDN3, RMI1, RMND1, RNASE6,
RNF121, RNF144A, RNF145, RNF149, RNF157, RNF168, RNF169, RNF175, RNF19A, RNF2, RNF20, RNF216, RNF222, RNF38, RNF4, RNFT1, RNGTT, RNH1, RNMT, RNPC3, ROBO1, ROBO3, ROBO4, ROCK1, ROGDI,
ROM1, RP1L1, RP2, RPA1, RPA2, RPAIN, RPF2, RPGRIP1, RPGRIP1L, RPL12, RPL13, RPL18A, RPL22L1, RPL3, RPL32, RPL35, RPL36, RPL3L, RPN1, RPS12, RPS16, RPS2, RPS25, RPS3A, RPS6KA2,
RPS6KA3, RPS6KA5, RPS6KL1, RPS8, RPSA, RPSA2, RPTOR, RPUSD3, RRAGD, RRBP1, RREB1, RRM2B, RRP1, RRP12, RRP1B, RRP9, RSAD2, RSBN1L, RSF1, RSPH4A, RSPO4, RSPRY1, RSRP1, RTCA, RTCB,
RTF1, RTKN, RTN4IP1, RTTN, RUFY2, RUFY3, RUNX2, RUSC2, RXFP2, RXRA, RXRB, RXYLT1, RYK, RYR1, S100A12, S100A13, S100Z, S1PR3, SAAL1, SAFB2, SALL4, SAMD12-AS1, SAMD15, SAMD4A, SAMSN1,
SANBR, SAP130, SAP30BP, SAR1A, SAR1B, SARNP, SAT1, SATB1, SATB2, SAXO2, SAXO4, SAXO5, SAXO6, SBF1, SBNO2, SCAF11, SCAF4, SCAF8, SCAI, SCAMP1, SCARB2, SCARF1, SCFD2, SCLT1, SCMH1,
SCML4, SCN3A, SCN3B, SCN5A, SCO1, SCRIB, SCUBE1, SCYL3, SDAD1, SDE2, SDK2, SEC11A, SEC13, SEC14L2, SEC16A, SEC23A, SEC23IP, SEC24A, SEC24B, SEC24C, SEC31A, SEC61A2, SEC63, SECISBP2, SECISBP2L,
SECTM1, SEH1L, SEL1L, SEL1L2, SELENOI, SEMA3F, SEMA4D, SEMA5A, SEMA5B, SEMA6A, SEMA7A, SENP2, SENP6, SEPTIN2, SEPTIN3, SEPTIN6, SEPTIN7, SERAC1, SERBP1, SERHL2, SERINC2, SERINC5, SERP1, SERPINB13, SERPINB6,
SERPINI2, SERTM2, SESN2, SESN3, SESTD1, SETBP1, SETD1A, SETD1B, SETD9, SETX, SEZ6, SF1, SF3A3, SF3B2, SF3B3, SFI1, SFMBT1, SFT2D1, SFXN1, SFXN5, SGMS1, SGPP1, SH2D4A, SH3BGRL2, SH3BP4,
SH3BP5L, SH3D19, SH3GLB2, SH3PXD2B, SH3RF1, SH3TC1, SH3TC2, SHANK3, SHC3, SHCBP1, SHE, SHOC1, SHOX, SHPRH, SHQ1, SIAE, SIDT1, SIDT2, SIGLEC16, SIGLEC5, SIK3, SIN3B, SIPA1, SIPA1L1, SIPA1L3,
SIRAL1, SIRAL2, SIRPB1, SIRT1, SIRT3, SIRT4, SIT1, SKA3, SKAP1, SKI, SKIC3, SKIDA1, SKIL, SLA2, SLAMF6, SLC11A1, SLC12A2, SLC12A4, SLC12A7, SLC12A8, SLC14A1, SLC15A2, SLC15A4, SLC16A4, SLC16A7,
SLC17A6, SLC18A2, SLC18B1, SLC1A4, SLC1A5, SLC22A15, SLC22A16, SLC22A25, SLC23A1, SLC23A2, SLC24A3, SLC24A4, SLC25A12, SLC25A13, SLC25A19, SLC25A22, SLC25A24, SLC25A26, SLC25A33, SLC25A36, SLC25A43, SLC25A44, SLC25A5, SLC25A51, SLC26A2,
SLC26A6, SLC26A9, SLC27A3, SLC2A11, SLC2A14, SLC2A5, SLC30A5, SLC30A7, SLC33A1, SLC35A5, SLC35B4, SLC35C1, SLC35D1, SLC35D3, SLC35F2, SLC35F6, SLC36A4, SLC37A2, SLC37A3, SLC38A10, SLC38A4, SLC38A6, SLC38A9, SLC39A10, SLC39A8,
SLC39A9, SLC43A1, SLC43A3, SLC44A3, SLC45A1, SLC45A3, SLC49A3, SLC49A4, SLC4A10, SLC4A11, SLC4A5, SLC4A7, SLC4A8, SLC5A10, SLC60A2, SLC66A1, SLC67A2, SLC68A1, SLC71A1, SLC71A2, SLC7A11, SLC7A2, SLC7A6, SLC7A7, SLC8A3,
SLC9A5, SLC9A7, SLC9A8, SLC9B1, SLC9B2, SLC9D1, SLCO3A1, SLCO4C1, SLCO5A1, SLEAR, SLIRP-OT1, SLK, SLMAP, SLX4, SMAD2, SMAD4, SMARCA2, SMARCA4, SMARCA5, SMARCAL1, SMARCC1, SMARCC2, SMARCE1, SMC1A, SMC1B,
SMC2, SMC3, SMC6, SMCHD1, SMCO4, SMCP, SMG1, SMG7-AS1, SMG9, SMIM12, SMIM20, SMIM22, SMIM35, SMPD2, SMTN, SMU1, SMURF2, SMYD3, SMYD4, SMYD5, SNAPC1, SNAPC3, SND1, SNF8, SNHG1,
SNHG14, SNHG15, SNHG16, SNPH, SNRNP40, SNRNP48, SNRPC, SNRPD1, SNRPE, SNTB1, SNTG1, SNX1, SNX11, SNX13, SNX16, SNX17, SNX18, SNX2, SNX22, SNX24, SNX25, SNX27, SNX29, SNX5, SNX6,
SOAT1, SOAT2, SOCS3, SON, SORBS1, SORBS2, SORCS1, SORL1, SOS2, SOX13, SOX6, SP140, SP140L, SP4, SPAG17, SPAG5, SPAG9, SPAM1, SPANXA2-OT1, SPAST, SPATA13, SPATA20, SPATA21, SPATA42, SPATA6L,
SPATC1L, SPATS2, SPATS2L, SPC25, SPCS3, SPDL1, SPEF2, SPEN, SPHK2, SPIB, SPIDR, SPIN1, SPIRE1, SPMAP2, SPMAP2L, SPMIP4, SPMIP8, SPN, SPOCK3, SPOP, SPOPL, SPPL2A, SPPL3, SPRED1, SPRED3,
SPRTN, SPRYD3, SPSB4, SPTA1, SPTAN1, SPTB, SPTBN2, SPTBN5, SPTLC1, SPTLC2, SPTY2D1, SQLE, SQSTM1, SRBD1, SRCAP, SREBF1, SREK1, SRGAP1, SRGAP3, SRM, SRP19, SRP68, SRPRA, SRRD, SRRM1,
SRRT, SRSF11, SRSF3, SSBP2, SSC5D, SSR1, SSRP1, SSX2IP, SSX3, ST18, ST3GAL4, ST8SIA1, ST8SIA4, ST8SIA6, STAB1, STAG2, STAG3, STAG3L5P-PVRIG2P-PILRB, STAM, STAM2, STAMBP, STAP1, STARD9, STAT6, STAU2,
STEAP3, STEAP4, STIL, STIM2, STK11IP, STK17A, STK17B, STK25, STK32B, STK36, STK38, STK38L, STMP1, STN1, STOM, STOML1, STOML3, STON2, STPG2, STRADA, STRAP, STRIP1, STRIP2, STS, STT3A,
STT3B, STX11, STX12, STX17, STX1A, STX2, STX3, STX7, STXBP3, STXBP4, STXBP5, STXBP5L, STYK1, STYX, SUB1, SUCLG1, SUDS3, SUGT1, SULF2, SULT1E1, SULT2B1, SULT4A1, SUMF1, SUN1, SUPT16H,
SUPT5H, SUPT6H, SUPV3L1, SUSD2, SUSD6, SUV39H2, SUZ12, SVBP, SVIP, SVOPL, SWT1, SYBU, SYCE1L, SYCP2, SYCP2L, SYDE1, SYF2, SYNE2, SYNGR2, SYNRG, SYT11, SYT15, SYT17, SYTL1, SYTL3,
TAB3, TACC1, TACC3, TADA2A, TAF1, TAF15, TAF1A, TAF1C, TAF1D, TAF4B, TAF8, TAFA2, TAGLN, TAMM41, TAOK1, TAPBPL, TAPT1-AS1, TARBP1, TARS1, TASOR, TASP1, TATDN2, TBC1D1, TBC1D10C, TBC1D15,
TBC1D16, TBC1D2B, TBC1D30, TBC1D31, TBC1D32, TBC1D5, TBC1D9B, TBCD, TBCK, TBK1, TBKBP1, TBL1X, TBL1XR1, TBX19, TBXA2R, TBXAS1, TC2N, TCEANC, TCEANC2, TCERG1, TCF12, TCF3, TCF4, TCF7L2, TCHP,
TCP11, TCP11L2, TDRD3, TDRD9, TDRKH, TEAD1, TECPR2, TEKT2, TEKT3, TELO2, TENM4, TENT2, TENT4B, TEP1, TERB1, TERB2, TESPA1, TET1, TEX14, TEX2, TEX264, TEX29, TEX46, TEX9, TF,
TFAP2E, TFAP4, TFB2M, TFDP1, TFEC, TFIP11, TFPT, TFRC, TG, TGFBRAP1, TGM1, TGM3, THBS1, THEMIS, THOC1, THOC2, THOP1, THPO, THRAP3, THSD1, THSD4, THSD7A, THUMPD2, THUMPD3, TIAL1,
TIAM2, TIGAR, TIMM21, TIMM44, TIMMDC1, TIPARP, TIPRL, TJP1, TJP3, TK1, TK2, TKFC, TKT, TLE1, TLE3, TLE4, TLE5, TLK1, TLK2, TLL2, TLN1, TLN2, TLR2, TLR5, TLR8-AS1,
TM7SF3, TM9SF1, TM9SF3, TMA16, TMBIM4, TMC6, TMC8, TMCC2, TMCO1, TMCO6, TMED10, TMEM106C, TMEM107, TMEM120A, TMEM126B, TMEM131L, TMEM135, TMEM144, TMEM14A, TMEM14C, TMEM150B, TMEM161A, TMEM161B, TMEM161B-DT, TMEM164,
TMEM170B, TMEM175, TMEM182, TMEM184C, TMEM186, TMEM190, TMEM192, TMEM200A, TMEM205, TMEM209, TMEM214, TMEM216, TMEM218, TMEM220-AS1, TMEM232, TMEM245, TMEM259, TMEM263, TMEM266, TMEM268, TMEM33, TMEM38B, TMEM39A, TMEM41A, TMEM43,
TMEM45B, TMEM50B, TMEM63A, TMEM63C, TMEM64, TMEM67, TMEM68, TMEM86A, TMEM87B, TMEM92, TMEM94, TMF1, TMIGD1, TMIGD2, TMPO, TMPRSS11A, TMPRSS13, TMPRSS15, TMSB4X, TMTC2, TMTC3, TMTC4, TMUB2, TMX1, TMX3,
TMX4, TNFAIP1, TNFAIP8, TNFRSF10B, TNFRSF1A, TNFRSF1B, TNFRSF25, TNFRSF9, TNFSF13B, TNFSF4, TNIK, TNK2, TNKS, TNKS2, TNPO1, TNPO2, TNPO3, TNRC18, TNRC6A, TNRC6C, TNS3, TNXB, TOB2, TOGARAM1, TOM1L1,
TOM1L2, TOMM40, TOMM40L, TOP1MT, TOP2A, TOP3B, TOPAZ1, TOPBP1, TOR1AIP2, TOR2A, TOX, TOX4, TP53BP2, TPCN2, TPGS2, TPH2, TPK1, TPM3, TPMT, TPP2, TPRG1, TPT1-AS1, TPTE, TRA2A, TRA2B,
TRABD, TRABD2A, TRADD, TRAF2, TRAF5, TRAF7, TRAK2, TRAM1, TRANK1, TRAPPC13, TRAPPC8, TREML4, TRERF1, TRIM10, TRIM14, TRIM23, TRIM24, TRIM25, TRIM26, TRIM33, TRIM36, TRIM41, TRIM45, TRIM46, TRIM48,
TRIM5, TRIM66, TRIML1, TRIOBP, TRIP12, TRIP13, TRIP4, TRIP6, TRIQK, TRMT6, TRMT9B, TROAP, TRPA1, TRPC4AP, TRPM2, TRPM7, TRPV1, TRRAP, TRUB1, TSC22D2, TSC22D3, TSEN2, TSEN54, TSGA10, TSLIG2,
TSLIG3B, TSPAN14, TSPAN2, TSPAN4, TSPO2, TSPOAP1, TSPYL2, TSR1, TSR3, TST, TSTD3P, TTC1, TTC12, TTC13, TTC17, TTC21A, TTC21B, TTC23, TTC24, TTC27, TTC28-AS1, TTC3, TTC38, TTC39B, TTC8,
TTI1, TTK, TTLL10, TTLL4, TTLL5, TTPAL, TTTY14, TTTY15, TTYH3, TUBE1, TUBG1, TULP3, TULP4, TUT1, TWSG1, TXLNA, TXLNB, TXN2, TXNDC11, TXNRD1, TYSND1, TYW1B, U2AF2, U2SURP, UACA,
UAP1L1, UBA52, UBA7, UBAC2, UBAP1, UBAP2L, UBASH3A, UBASH3B, UBE2C, UBE2D3, UBE2D4, UBE2G2, UBE2H, UBE2I, UBE2J2, UBE2Q2, UBE2R2, UBE2W, UBE3B, UBE3C, UBE3D, UBE4A, UBE4B, UBFD1, UBN1,
UBN2, UBR1, UBR2, UBR3, UBR5, UBR7, UBTD2, UBXN11, UBXN2A, UBXN6, UBXN7, UBXN8, UCK2, UFL1, UFM1, UGCG, UGGT1, UGT3A2, UHMK1, UHRF1, UIMC1, ULK1, ULK2, ULK3, UMPS,
UNC119B, UNC13A, UNC13C, UNC13D, UNC50, UNC5A, UNK, UPB1, UPF1, UPF2, UPF3B, UQCR11, URB1, URB2, USF3, USO1, USP1, USP10, USP12, USP13, USP15, USP19, USP20, USP24, USP3,
USP30, USP31, USP32, USP33, USP34, USP36, USP37, USP38, USP40, USP45, USP46, USP47, USP48, USP49, USP53, USP6, USP7, USP9X, USP9Y, UTP18, UTP20, UTP25, UTP6, UTRN, UTY,
UVRAG, UVSSA, VAC14, VAMP4, VARS1, VAV1, VAV2, VAV3, VBP1, VCL, VDR, VEZF1, VEZT, VGLL1, VGLL3, VILL, VIRMA, VMA21, VMO1, VMP1, VNN1, VNN2, VPS13C, VPS13D, VPS18,
VPS26A, VPS35, VPS36, VPS39, VPS41, VPS50, VPS52, VPS53, VPS8, VRK1, VSIG10, VSIG10L, VSIG2, VSTM2B-DT, VSTM4, VTA1, VTI1A, VWA3A, VWA5B1, VWA8, VWC2, VWCE, VWDE, WAPL, WARS1,
WARS2, WASL, WBP11, WBP2NL, WDFY1, WDFY3, WDFY4, WDHD1, WDPCP, WDR12, WDR17, WDR19, WDR26, WDR27, WDR3, WDR33, WDR35, WDR41, WDR43, WDR44, WDR45B, WDR47, WDR62, WDR7, WDR70,
WDR73, WDR75, WDR90, WDSUB1, WFDC9, WIPI2, WNT16, WNT7A, WRN, WSB1, WSCD1, WT1-AS, WWOX, WWTR1, XG, XIAP, XIRP2, XK, XKRX, XPA, XPNPEP2, XPNPEP3, XPO1, XPO6, XPO7,
XRCC1, XRCC4, XRCC5, XRCC6, XRN1, XRRA1, XXYLT1, XYLT1, XYLT2, YBX3, YEATS4, YIPF1, YIPF5, YLPM1, YPEL1, YRDC, YTHDC1, YTHDC2, YWHAE, YWHAZ, ZAP70, ZBBX, ZBED5, ZBP1, ZBTB11,
ZBTB14, ZBTB16, ZBTB18, ZBTB20, ZBTB34, ZBTB35, ZBTB37, ZBTB39, ZBTB40, ZBTB41, ZBTB43, ZBTB44, ZBTB6, ZC3H12C, ZC3H13, ZC3H18, ZC3H3, ZC3H6, ZC3H7A, ZC3H7B, ZC3HAV1, ZC4H2, ZCCHC14, ZCCHC7, ZDBF2,
ZDHHC11, ZDHHC13, ZDHHC17, ZDHHC5, ZDHHC8, ZER1, ZFAND3, ZFAND4, ZFAND5, ZFC3H1, ZFP2, ZFP57, ZFP90, ZFPM1, ZFR, ZFX, ZFY, ZFYVE1, ZFYVE9, ZGRF1, ZKSCAN3, ZKSCAN8, ZMAT1, ZMAT3, ZMPSTE24,
ZMYM1, ZMYM2, ZMYND8, ZNF12, ZNF121, ZNF138, ZNF14, ZNF143, ZNF18, ZNF19, ZNF205, ZNF212, ZNF215, ZNF22, ZNF226, ZNF235, ZNF236-DT, ZNF25, ZNF254, ZNF257, ZNF260, ZNF263, ZNF264, ZNF275, ZNF280D,
ZNF284, ZNF292, ZNF316, ZNF331, ZNF333, ZNF33A, ZNF33B, ZNF345, ZNF354C, ZNF362, ZNF365, ZNF37A, ZNF385C, ZNF395, ZNF407, ZNF414, ZNF417, ZNF429, ZNF438, ZNF44, ZNF445, ZNF449, ZNF460, ZNF468, ZNF484,
ZNF486, ZNF490, ZNF493, ZNF512, ZNF512B, ZNF514, ZNF518A, ZNF518B, ZNF524, ZNF525, ZNF528, ZNF540, ZNF541, ZNF546, ZNF549, ZNF555, ZNF556, ZNF557, ZNF560, ZNF562, ZNF567, ZNF568, ZNF570, ZNF573, ZNF575,
ZNF584, ZNF585B, ZNF587B, ZNF589, ZNF606, ZNF608, ZNF611, ZNF613, ZNF618, ZNF619, ZNF620, ZNF626, ZNF628, ZNF638, ZNF646, ZNF648, ZNF662, ZNF671, ZNF677, ZNF678, ZNF679, ZNF684, ZNF692, ZNF707, ZNF735,
ZNF738, ZNF740, ZNF747, ZNF764, ZNF770, ZNF780A, ZNF782, ZNF790, ZNF804A, ZNF805, ZNF808, ZNF831, ZNF836, ZNF846, ZP2, ZPBP, ZRANB3, ZSCAN12, ZSCAN26, ZSCAN29, ZSWIM4, ZSWIM6, ZSWIM8, ZW10, ZXDC,
ZYG11A, ZZEF1, ZZZ3

Shown not to apply (6):
- ERCC1 : no association, IAGP PMID:20141440
- GSTT1 : no association, IAGP PMID:9164324
- NAT2 : no association, IAGP PMID:11352872
- EPHX1 : no association, IAGP PMID:20731606; IAGP PMID:22200898
- ERCC2 : no association, IAGP PMID:23397959
- CYP1A1 : no association, IAGP PMID:19456854

Further genes annotated to more specific terms (50):
CBR3 CTCF EPOR SMO THBD CLDN14 ME1 IL17A GMPS DHODH DEFA3 MIR16-1 IFNG MSH2 PCF11 SAMD9L RAP1GAP SAMD9 KMT2E MDGA1 GLI2 AKT1 ERBB3 SLC9A2 PRKAR1A
MIR15A MT-ND6 RETN PLAT SNCB SLIT2 MTARC2 DCAF7 BCL2L10 LTC4S BIRC5 DAPK2 GLI1 COL6A3 ITGB2 PPARG LEP TMEM127 IER2 CEBPE MRTFA HOXB9 NCAM1 TRIB3 DHCR7
